Organism: Mus musculus
Source: RegNetwork

Targets (1):
- Foxp3 (forkhead box P3)

Regulator: Zfp148 (zinc finger protein 148)
